Organism: Homo sapiens
Source: Probes & Drugs

Targets (5):
- HDAC4 (histone deacetylase 4): biochemical pActivity 5.96; cellular pActivity 6.7
- HDAC5 (histone deacetylase 5): biochemical pActivity 6.58
- HDAC7 (histone deacetylase 7): biochemical pActivity 6.6
- HDAC9 (histone deacetylase 9): biochemical pActivity 6.38
- VHL (von Hippel-Lindau tumor suppressor): cellular pActivity 7.7

Compound: PD216392
